# ribosomal small subunit assembly (GO:0000028)

Organism: Homo sapiens
Source: miEAA, GO Annotations indirect mature

microRNAs (219):
hsa-miR-149-3p, hsa-miR-365b-5p, hsa-miR-4493, hsa-miR-4468, hsa-miR-219a-1-3p, hsa-miR-16-5p, hsa-miR-149-5p, hsa-miR-142-3p, hsa-miR-92a-1-5p, hsa-miR-3652, hsa-miR-6807-5p, hsa-miR-644a, hsa-miR-3199, hsa-miR-6081, hsa-miR-3680-3p, hsa-miR-501-5p, hsa-miR-4464, hsa-miR-4534, hsa-miR-6512-3p, hsa-miR-484, hsa-miR-3192-5p, hsa-miR-4708-5p, hsa-miR-4794, hsa-miR-7703, hsa-miR-4771,
hsa-miR-6124, hsa-miR-494-3p, hsa-miR-4487, hsa-miR-4504, hsa-miR-4668-5p, hsa-miR-4659b-5p, hsa-miR-661, hsa-miR-4659a-5p, hsa-miR-320a-3p, hsa-miR-1307-3p, hsa-miR-3160-3p, hsa-miR-122b-5p, hsa-miR-129-5p, hsa-miR-34b-5p, hsa-miR-449c-5p, hsa-miR-4430, hsa-miR-6828-5p, hsa-miR-6088, hsa-miR-181d-5p, hsa-miR-425-5p, hsa-miR-503-5p, hsa-miR-548at-5p, hsa-miR-25-5p, hsa-miR-4728-5p, hsa-miR-6126,
hsa-miR-4770, hsa-miR-4494, hsa-miR-3689b-3p, hsa-miR-8068, hsa-miR-525-5p, hsa-miR-520a-5p, hsa-miR-100-5p, hsa-miR-6501-3p, hsa-miR-132-3p, hsa-miR-766-3p, hsa-miR-3158-3p, hsa-miR-3613-3p, hsa-miR-195-5p, hsa-miR-3924, hsa-miR-33a-5p, hsa-miR-6727-3p, hsa-miR-188-3p, hsa-miR-5087, hsa-miR-6822-3p, hsa-miR-4301, hsa-miR-6511a-5p, hsa-miR-6779-5p, hsa-miR-507, hsa-miR-3140-3p, hsa-miR-5584-5p,
hsa-miR-6799-5p, hsa-miR-605-3p, hsa-miR-4264, hsa-miR-6721-5p, hsa-miR-92b-3p, hsa-miR-4697-5p, hsa-miR-6848-5p, hsa-miR-1237-5p, hsa-miR-8055, hsa-miR-6504-3p, hsa-miR-143-3p, hsa-miR-505-3p, hsa-miR-510-3p, hsa-miR-99a-5p, hsa-miR-3135b, hsa-miR-8069, hsa-miR-3665, hsa-miR-3198, hsa-miR-30b-3p, hsa-miR-877-5p, hsa-miR-6130, hsa-miR-664a-5p, hsa-miR-6806-5p, hsa-miR-8082, hsa-miR-8052,
hsa-miR-6502-3p, hsa-miR-6127, hsa-miR-5580-3p, hsa-miR-4477a, hsa-miR-652-3p, hsa-miR-483-3p, hsa-miR-542-3p, hsa-miR-4274, hsa-miR-5006-5p, hsa-miR-124-3p, hsa-miR-3166, hsa-miR-3064-5p, hsa-miR-193b-5p, hsa-miR-1301-3p, hsa-miR-324-3p, hsa-miR-8057, hsa-miR-4486, hsa-miR-455-3p, hsa-miR-6734-5p, hsa-miR-15b-5p, hsa-miR-6808-5p, hsa-miR-1203, hsa-miR-4649-5p, hsa-miR-1226-5p, hsa-miR-6780a-5p,
hsa-miR-1227-3p, hsa-miR-1260b, hsa-miR-361-5p, hsa-miR-455-5p, hsa-miR-6720-5p, hsa-miR-342-3p, hsa-miR-4698, hsa-miR-941, hsa-miR-106b-5p, hsa-miR-2278, hsa-miR-3145-3p, hsa-miR-4797-3p, hsa-miR-6133, hsa-miR-1827, hsa-miR-15a-5p, hsa-miR-6504-5p, hsa-miR-6840-3p, hsa-miR-29b-2-5p, hsa-miR-8060, hsa-miR-6846-5p, hsa-miR-769-3p, hsa-miR-20a-5p, hsa-miR-1910-3p, hsa-miR-4294, hsa-miR-3200-3p,
hsa-miR-6883-5p, hsa-miR-874-5p, hsa-miR-760, hsa-miR-450b-5p, hsa-miR-2392, hsa-miR-365a-5p, hsa-miR-1289, hsa-miR-4438, hsa-miR-18a-3p, hsa-miR-935, hsa-miR-1260a, hsa-miR-3180-5p, hsa-miR-6514-5p, hsa-miR-4510, hsa-miR-558, hsa-miR-636, hsa-let-7b-5p, hsa-miR-3689c, hsa-miR-22-3p, hsa-miR-4524b-3p, hsa-miR-4488, hsa-miR-3689a-3p, hsa-miR-502-3p, hsa-miR-1324, hsa-miR-508-5p,
hsa-miR-939-3p, hsa-miR-6789-3p, hsa-miR-4793-3p, hsa-miR-17-5p, hsa-miR-92a-3p, hsa-miR-4252, hsa-miR-648, hsa-miR-940, hsa-miR-6849-3p, hsa-miR-3126-5p, hsa-miR-107, hsa-miR-657, hsa-miR-34a-5p, hsa-miR-4666a-5p, hsa-miR-33b-5p, hsa-miR-6893-5p, hsa-miR-4309, hsa-miR-6785-5p, hsa-miR-1273h-5p, hsa-miR-6875-5p, hsa-miR-6729-5p, hsa-miR-6834-5p, hsa-let-7e-5p, hsa-miR-25-3p, hsa-miR-125b-5p,
hsa-miR-744-5p, hsa-miR-23a-3p, hsa-miR-3156-3p, hsa-miR-7151-3p, hsa-miR-4730, hsa-miR-4748, hsa-miR-331-3p, hsa-miR-615-3p, hsa-miR-4722-3p, hsa-miR-6747-3p, hsa-miR-2682-5p, hsa-miR-6129, hsa-miR-3119, hsa-let-7a-5p, hsa-miR-1229-3p, hsa-miR-7106-5p, hsa-miR-557, hsa-miR-4653-3p, hsa-miR-181b-5p
